# CCNF

Organism: Homo sapiens
Source: miEAA, NPInter mature

microRNAs (2):
hsa-miR-615-3p, hsa-miR-324-3p
